Organism: Homo sapiens
Source: miEAA, NPInter mature

microRNAs (89):
- hsa-miR-486-3p
- hsa-miR-3125
- hsa-miR-519e-3p
- hsa-miR-23a-3p
- hsa-miR-23b-3p
- hsa-miR-335-3p
- hsa-miR-378h
- hsa-miR-378a-5p
- hsa-miR-214-3p
- hsa-miR-885-3p
- hsa-miR-511-5p
- hsa-miR-106b-3p
- hsa-miR-874-3p
- hsa-miR-452-3p
- hsa-miR-1181
- hsa-miR-582-3p
- hsa-miR-378e
- hsa-miR-20b-3p
- hsa-miR-664a-3p
- hsa-miR-378i
- hsa-miR-4302
- hsa-miR-199a-3p
- hsa-miR-378f
- hsa-miR-515-3p
- hsa-miR-877-3p
- hsa-miR-1228-3p
- hsa-miR-3174
- hsa-miR-22-3p
- hsa-miR-4291
- hsa-miR-1224-3p
- hsa-miR-600
- hsa-miR-519d-3p
- hsa-miR-4317
- hsa-miR-1255b-5p
- hsa-miR-3131
- hsa-miR-3142
- hsa-miR-497-3p
- hsa-miR-224-3p
- hsa-miR-1261
- hsa-miR-501-3p
- hsa-miR-4274
- hsa-miR-3159
- hsa-miR-205-3p
- hsa-miR-613
- hsa-miR-374a-3p
- hsa-miR-4307
- hsa-miR-1322
- hsa-miR-128-3p
- hsa-miR-3183
- hsa-miR-409-5p
- hsa-miR-1185-5p
- hsa-miR-4275
- hsa-miR-106a-3p
- hsa-miR-199b-3p
- hsa-miR-361-3p
- hsa-miR-378c
- hsa-miR-611
- hsa-miR-130a-3p
- hsa-miR-409-3p
- hsa-miR-1910-5p
- hsa-miR-492
- hsa-miR-617
- hsa-miR-135a-3p
- hsa-miR-3074-3p
- hsa-miR-526b-3p
- hsa-miR-3133
- hsa-miR-2861
- hsa-miR-1288-3p
- hsa-miR-3169
- hsa-miR-33a-3p
- hsa-miR-1-3p
- hsa-miR-1249-3p
- hsa-miR-377-3p
- hsa-miR-199b-5p
- hsa-miR-378b
- hsa-miR-93-3p
- hsa-miR-621
- hsa-miR-150-3p
- hsa-miR-4255
- hsa-miR-155-3p
- hsa-miR-33b-3p
- hsa-miR-146a-3p
- hsa-miR-505-3p
- hsa-miR-206
- hsa-miR-367-3p
- hsa-miR-378d
- hsa-miR-422a
- hsa-miR-139-3p
- hsa-miR-3200-3p

microRNA set: SOD1
